GO term: G protein-coupled receptor homodimeric complex
Species: Sus scrofa
Database: Gene Ontology annotations
Description: A protein complex that contains two G protein-coupled receptors (GPCRs) of the same subtype. Formation of a GPCR homodimer may be important for the transport of newly formed receptors to the cell surface, and the function of the receptor.
Identifier: GO:0038038
Synonyms: G-protein coupled receptor homodimer; G-protein coupled receptor homodimeric complex; GPCR homodimer
Parent terms: is a G protein-coupled receptor dimeric complex
Aspect: cellular component
Evidence codes: IEA electronic annotation

Genes annotated directly (1):
- GRM1 (glutamate metabotropic receptor 1): part of, IEA
